# nuclear type mitochondrial complex I deficiency 11

Organism: Xenopus laevis
Source: Alliance of Genome Resources disease annotations
Evidence codes: IEA electronic annotation

A nuclear type mitochondrial complex I deficiency that has material basis in homozygous or compound heterozygous mutation in the NDUFAF1 gene on chromosome 15q15.1.

Associated genes (1):
- ndufaf1.L (NADH:ubiquinone oxidoreductase complex assembly factor 1 L homeolog): implicated via orthology, IEA based on NDUFAF1 (Hsa)

Identifier: DOID:0112089
Synonyms: MC1DN11; NDUFAF1-related condition
Parent terms: is a autosomal recessive disease; is a nuclear type mitochondrial complex I deficiency
